# MSppapp

Organism: Caenorhabditis elegans
Source: Alliance of Genome Resources curated wild-type expression

embryonic cell

Genes expressed here (4):
- egl-18 (Putative transcription factor egl-18): (Nematoda Life Stage, in situ reporter) PMID:11532911
- elt-6 (Transcription factor elt-6): (Nematoda Life Stage, in situ reporter) PMID:11532911
- hlh-2 (Helix-loop-helix protein hlh-2): (Nematoda Life Stage, immunohistochemistry) PMID:9187144
- med-1 (GATA-type domain-containing protein): (Nematoda Life Stage, in situ reporter) PMID:11463373

Identifier: WBbt:0006073
Parent terms: is a embryonic cell
